Organism: Homo sapiens
Source: Alliance of Genome Resources disease annotations
Evidence codes: IAGP association of genotype and phenotype

Associated genes (1):
- PTPRO (protein tyrosine phosphatase receptor type O): implicated, IAGP

Disease: nephrotic syndrome type 6
A familial nephrotic syndrome that has material basis in homozygous mutation in the PTPRO gene on chromosome 12p12.
Identifier: DOID:0080384
Synonyms: NPHS6; PTPRO-RELATED CONDITION
Parent terms: is a autosomal recessive disease; is a familial nephrotic syndrome
